# PWP2

Organism: Homo sapiens
Source: Enrichr library BioPlex 2017
Set type: proteins that physically interact with the named protein or belong to its complex
Resource: http://bioplex.hms.harvard.edu/

Genes (12):
- MECP2 (methyl-CpG binding protein 2)
- RBM4 (RNA binding motif protein 4)
- GYPB (glycophorin B (MNS blood group))
- PACC1 (proton activated chloride channel 1)
- FGF3 (fibroblast growth factor 3)
- GPATCH4 (G-patch domain containing 4 (gene/pseudogene))
- ZNF692 (zinc finger protein 692)
- BBS7 (Bardet-Biedl syndrome 7)
- FBL (fibrillarin rRNA 2'-O-methyltransferase)
- ZNF71 (zinc finger protein 71)
- FGF8 (fibroblast growth factor 8)
- DNAJC7 (DnaJ heat shock protein family (Hsp40) member C7)
